ZNF593 (Homo sapiens): relations recorded in MSigDB transcription factor motif sets

ZNF593 has its expression controlled by ARNT; ATF2; ATF3; CREB1; EBF2; ELK1; ETS2; GTF3A; IL10; JUN; MEIS1; MIF; MYC; MYOD1; NF1; PAX4; POU1F1; REL; REPIN1; RORA; SREBF1; TCF12; TFAP2C; TFAP4; TGIF1.
ZNF593 has its expression controlled by UBP1; VDR; ZEB1.